Organism: Homo sapiens
Source: Harmonizome dataset GDSC Cell Line Gene Expression Profiles
Set type: cell line
Association: gene-cell line associations by differential expression of gene across cell lines
Measurement: gene expression by microarray

High expression (143):
KLF12 ASB6 ACADVL STX1A STK24 EFEMP2 SENP3 FABP4 FBXL15 ADAMTS9 AVEN CYTH2 OBSL1 PRRX2 MAGI1 NDST4 AP3B2 HOXA6 UBE2E3 REN GRIK4 TRAPPC4 SCRN1 PSMB5 WDR25
ZGPAT LRP6 BSN LIPG FXN GPS2 PDLIM5 ARIH2 SEMA3G MAPK8IP2 HADHA CKAP2 UNC13A HIPK2 TPD52L2 CRYGA SNED1 PCK1 WDR48 ZNF432 GULP1 NUP93 SPRED2 TCF21 YARS2
SERPINF1 NPAS1 PRSS21 SLC38A4 HOXA5 MAT2A PCSK1 INSL6 OGFOD1 HEY1 NOS1AP CCPG1 SMAD6 KLRC3 CDC42EP3 SARM1 RASSF8 MUM1 DLX2 SBSPON VIPR1 ZFHX4 PAQR4 CARD9 INTS6
CHPF NEK3 NCOR1 RNF123 EID1 CNTNAP3B PITX2 CTDNEP1 C7 SINHCAF UTP14C CARD8 XCL2 PLCH2 GNA12 H2AJ AMDHD2 STRA6 MRPS2 BMP5 ATN1 TRGV5 TM9SF4 POLR1B TRIB2
ATP1A3 MPRIP ROR2 MEIS3P1 MRM3 CCT7 TP53BP1 FZD7 GABPB1-IT1 PNKP CRH MLLT1 TRIM62 PELP1 IGF2BP3 LRP5 RTEL1 F2R NXPH4 SEMA6A IL4R DKFZP564C152 UCKL1 FAM13C DRP2
NUBPL RNF25 KBTBD2 MPHOSPH8 HERC2 COL5A3 CD2BP2 C1QTNF1 SCG3 USP4 ZMYM5 PAK3 MAPK7 HOXA7 FAM89B JPH3 PRB4 LGALS8

Low expression (102):
MTM1, JOSD1, ACSL1, MRPL39, PANX1, SLC66A1, SNX2, LPAR2, GPR137, HSPA13, BRWD1, DOP1B, IFNA16, PIGP, NUP54, AHSG, USP25, LYST, PTENP1, SLC8A1, CDC40, ZNF507, NOVA1, CDH4, CCR2,
MTHFR, DIPK1A, PARP1, ADAM29, TM6SF1, TDRD3, SRR, CHST10, SGK3, ANKRD40, UTY, CHCHD2, MTMR4, TAGLN, SMAP1, RFK, MAGEF1, HMGCR, KATNA1, CTSV, SP2, FGL2, TNFAIP8, PATJ, ADSS2,
OR7A10, NR3C2, GNA13, MC4R, SLC35A1, PLEK, RAD51C, OTC, SGTA, WASF3, UBE4A, MSMO1, ANXA2P1, CD207, ART3, CCNC, BICC1, TBC1D5, TAT, ZBTB6, ZIC3, RYR1, SH3GL3, GJC1, CRYZL1,
PRSS16, SH3BGR, ZBTB25, NLGN1, TSGA10, RFC1, DTNB, SYCP1, CNTNAP2, SMARCD2, DNAI4, MTRF1, OAS3, PKIA, SPARCL1, WFDC2, ZFYVE16, DHX29, HYAL1, PLAAT1, SERPINB13, NPL, HLA-DMA, ELOVL1, CALB2,
PHF14, SERPINB3

Gene list: Calu-6
